# embryonic morphogenesis

Organism: Sus scrofa
Source: Gene Ontology annotations
Aspect: biological process
Evidence codes: IBA biological aspect of ancestor; IEA electronic annotation

The process in which anatomical structures are generated and organized during the embryonic phase. The embryonic phase begins with zygote formation. The end of the embryonic phase is organism-specific. For example, it would be at birth for mammals, larval hatching for insects and seed dormancy in plants.

Genes annotated directly: involved in, IBA (5):
MSX1, ROCK1, MSX2, EYA4, VENTX

Genes annotated directly: involved in, IEA (7):
HTR2B FBN2 TMED2 ITGA8 FBN3 C2orf49 FLRT3

Further genes annotated to more specific terms (186):
TBX5, IRX1, ZNF281, MEF2C, APLNR, SOX17, TGFB2, ITGA7, EDNRA, TBX18, LAMB1, ITGB5, SHH, HOXD3, ITGA2, HOXA4, PROX2, DNAAF1, FUZ, MIXL1, POU3F4, HMGA2, PALS1, HOXA11, FOXF1,
VASP, TAF10, HOXB4, PROX1, LAMA3, FOXL2, GATA4, NEUROG1, RALA, SIX3, CELSR1, TBX4, RBP4, DUSP1, HES5, GREM1, BRD3, DLL1, MSGN1, TCF21, ALX1, SMAD2, TRAF6, DUSP4, GDNF,
HOXD11, GSC, SEMA4C, HOXB3, STRA6, PRICKLE1, LRIG3, ECE1, MMP2, MMP8, HOXB9, LRP2, GATA3, FOXF2, HOXD4, HOXA3, DLL4, IHH, ITGB2, TH, TBX19, KDM6B, KDF1, DACT1, HIPK2,
EPHB2, HIPK1, HOXD9, OSR1, WHRN, EFEMP1, ID2, ATOH8, HOXC11, INHBA, CACNA1C, MMP9, ITGA5, SOD1, MYO3B, KCNQ1, SIX2, HOXC4, INTU, CLRN2, SOX9, COL11A1, LEO1, PDGFRA, MYO6,
HOXC9, NECTIN1, WNT7A, NPHP3, MTHFD1L, EYA1, SPARC, SMAD4, DUSP5, NEUROD1, DVL2, LAMB3, NOTCH1, MAP3K20, OTOP1, LHX1, DVL1, SLC44A4, EIF4A3, MMP15, MESP2, MFAP5, SCRIB, IGF2, LRIG1,
ASB2, TBX20, FOXH1, HOXA1, VANGL2, SOX7, NOG, ENG, ITGAV, PPP1R35, IRX5, TGFB1, ITGB1, TIFAB, SMO, EOMES, CTR9, PLS1, TMEM107, SOX11, DEAF1, IRX2, FN1, DYNC2I1, LMBRD1,
COL12A1, LOC106505595, MESP1, COL6A1, VTN, CCDC40, TTC39C, CRB2, BMP7, SETD2, DSCAML1, PLXNB2, TWIST1, SOBP, SP9, DUSP2, AHDC1, FGFR2, SALL1, FOXC1, ITGB3, COL4A2, MMP14, SIX4, CHD7,
NIPBL, SNAI1, ITGA3, CTNNB1, MFAP2, NODAL, HOXA9, HES1, IRX3, FBN1, PHACTR4

Identifier: GO:0048598
Synonyms: embryonic anatomical structure morphogenesis
Parent terms: is a anatomical structure morphogenesis; part of embryo development
Child terms with annotated genes: lens placode formation (1); auditory receptor cell morphogenesis (5); embryonic heart tube morphogenesis (20); pericardium morphogenesis (5); optic vesicle morphogenesis (1); gastrulation (58); embryonic body morphogenesis (1); morphogenesis of embryonic epithelium (28); otolith morphogenesis (5); embryonic appendage morphogenesis (18); embryonic nail plate morphogenesis (2); inner ear morphogenesis (24); outer ear morphogenesis (1); middle ear morphogenesis (3); embryonic digit morphogenesis (11); embryonic organ morphogenesis (97); embryonic ectodermal digestive tract morphogenesis (1); embryonic hindgut morphogenesis (1); embryonic neurocranium morphogenesis (2); embryonic viscerocranium morphogenesis (3); semicircular canal morphogenesis (2); convergent extension involved in gastrulation (1); embryonic retina morphogenesis in camera-type eye (6); vestibular receptor cell morphogenesis (1); embryonic placenta morphogenesis (2); labyrinthine layer morphogenesis (1); olfactory placode morphogenesis (1); cochlea morphogenesis (7)
